First Degree Atrioventricular Block
Homo sapiens, Harmonizome dataset DisGeNET Gene-Disease Associations

Link: https://www.disgenet.org/browser/0/1/0/C0085614
Set type: disease
Association: gene-disease associations curated from genetic association studies
Measurement: genetic association by data aggregation from genome-wide association and other genetic association studies

Genes (26):
ABCC9, AKAP9, CACNA1C, CACNA2D1, CACNB2, CALM2, DMPK, EHD1, GJA1, GJA5, GPD1L, HCN4, KCND3, KCNE3, KCNE5, KCNJ8, PKP2, RANGRF, SCN10A, SCN1B, SCN2B, SCN3B, SCN5A, SLMAP, TBX5,
TRPM4
